# granular eminence

Organism: Danio rerio
Source: Alliance of Genome Resources curated wild-type expression
Aspect: zebrafish anatomy

Brain structure which is paired and part of the vestibulolateralis lobe of the cerebellum and extends fibers into the cerebellar crest. From Neuroanatomy of the Zebrafish Brain.

Genes expressed here (53):
- anos1a (anosmin 1a): (Adult, RNA in situ) PMID:22472058
- anos1b (anosmin 1b): (Adult, RNA in situ) PMID:22472058
- atoh1c (atonal bHLH transcription factor 1c): (Larval:Day 5, RNA in situ) PMID:41097006
- auts2b (activator of transcription and developmental regulator AUTS2 b): (Juvenile:Days 30-44, RNA in situ) PMID:28626003
- cadm1a (cell adhesion molecule 1a): (Adult, RNA in situ) PMID:18095341
- cadm2a (cell adhesion molecule 2a): (Adult, RNA in situ) PMID:18095341
- cadm2b (cell adhesion molecule 2b): (Adult, RNA in situ) PMID:18095341
- cadm3 (cell adhesion molecule 3): (Adult, RNA in situ) PMID:18095341
- cbln12 (cerebellin 12): (Larval:Day 5, RNA in situ) PMID:29548943
- cdh6 (cadherin 6): (Adult, RNA in situ) PMID:25612302
- dmbx1a (diencephalon/mesencephalon homeobox 1a): (Hatching:Long-pec, RNA in situ) PMID:16733737
- dmbx1b (diencephalon/mesencephalon homeobox 1b): (Hatching:Long-pec, RNA in situ) PMID:16733737
- fat2 (FAT atypical cadherin 2): (Larval:Day 5, RNA in situ) PMID:42383708; (Larval:Days 7-13, RNA in situ) PMID:42383708
- grm1b (glutamate metabotropic receptor 1b): (Larval:Protruding-mouth, RNA in situ) PMID:23047810; (Adult, RNA in situ) PMID:23047810; 1 more
- grm2a (glutamate metabotropic receptor 2a): (Larval:Day 5, RNA in situ) PMID:23047810; (Larval:Protruding-mouth, RNA in situ) PMID:23047810
- grm4 (glutamate metabotropic receptor 4): (Larval:Protruding-mouth, RNA in situ) PMID:23047810; (Larval:Day 5, RNA in situ) PMID:23047810
- grm5a (glutamate metabotropic receptor 5a): (Larval:Protruding-mouth, RNA in situ) PMID:23047810
- grm8a (glutamate metabotropic receptor 8a): (Adult, RNA in situ) PMID:35769333
- grm8b (glutamate metabotropic receptor 8b): (Adult, RNA in situ) PMID:35769333
- hemgn (hemogen): (Adult, RNA in situ) PMID:30097520
- id2a (inhibitor of DNA binding 2a): (Adult, RNA in situ) PMID:26107416
- id3 (inhibitor of DNA binding 3): (Adult, RNA in situ) PMID:26107416
- id4 (inhibitor of DNA binding 4): (Adult, RNA in situ) PMID:26107416
- mir219.1: (Adult, RNA in situ) PMID:17711588
- mpz (myelin protein zero): (Adult, immunohistochemistry) PMID:21452240
- ncam1b (neural cell adhesion molecule 1b): (Adult, RNA in situ) PMID:11461158
- opn6a (opsin 6, group member a): (Adult, RNA in situ) PMID:26450929
- opn6b (opsin 6, group member b): (Adult, RNA in situ) PMID:26450929
- opn7a (opsin 7, group member a): (Adult, RNA in situ) PMID:26450929
- opn7b (opsin 7, group member b): (Adult, RNA in situ) PMID:26450929
- opn7c (opsin 7, group member c): (Adult, RNA in situ) PMID:26450929
- opn7d (opsin 7, group member d): (Adult, RNA in situ) PMID:26450929
- opn8a (opsin 8, group member a): (Adult, RNA in situ) PMID:26450929
- opn8b (opsin 8, group member b): (Adult, RNA in situ) PMID:26450929
- opn8c (opsin 8, group member c): (Adult, RNA in situ) PMID:26450929
- or109-6 (odorant receptor, family 42, subfamily A, member 3): (Adult, RNA in situ) PMID:36944644
- or30bt1 (odorant receptor family 30, subfamily BT, member 1): (Adult, RNA in situ) PMID:36944644
- or30bu1 (odorant receptor, family 30, subfamily BU, member 1): (Adult, RNA in situ) PMID:36944644
- pcdh17 (protocadherin 17): (Adult, RNA in situ) PMID:25612302
- pcdh19 (protocadherin 19): (Adult, RNA in situ) PMID:25612302
- prkcab (protein kinase C, alpha, b): (Larval:Day 5, RNA in situ) PMID:29341136; (Larval:Protruding-mouth, RNA in situ) PMID:29341136
- prkcbb (protein kinase C, beta b): (Larval:Protruding-mouth, RNA in situ) PMID:29341136; (Larval:Day 5, RNA in situ) PMID:29341136
- prkcg (protein kinase C, gamma): (Larval:Day 5, RNA in situ) PMID:29341136; (Larval:Protruding-mouth, RNA in situ) PMID:29341136
- septin10 (septin 10): (Larval:Day 4, RNA in situ) PMID:39672481
- septin3 (septin 3): (Adult, RNA in situ) PMID:28261064
- septin8a (septin 8a): (Adult, RNA in situ) PMID:28414113
- septin8b (septin 8b): (Adult, RNA in situ) PMID:28414113
- slc17a7a (solute carrier family 17 member 7a): (Larval:Protruding-mouth, RNA in situ) PMID:19371731; (Larval:Days 7-13, RNA in situ) PMID:19371731; 2 more
- slc25a14 (solute carrier family 25 member 14): (Adult, RNA in situ) PMID:21464954
- slc25a27 (solute carrier family 25 member 27): (Adult, RNA in situ) PMID:21464954
- stub1 (STIP1 homology and U-Box containing protein 1): (Adult, RNA in situ) PMID:34630034
- ucp2 (uncoupling protein 2): (Adult, RNA in situ) PMID:21464954
- zbtb18 (zinc finger and BTB domain containing 18): (Adult, RNA in situ) PMID:26107416

Identifier: ZFA:0000212
Synonyms: eminentia granularis; lateral granular eminence
Parent terms: is a anatomical entity; is a multi-tissue structure; part of vestibulolateralis lobe
